IGHG1 (Homo sapiens): relations recorded in curated interaction databases

IGHG1 interacts with ABRAXAS2 (IntAct) [PMID 28514442]; ACP3 (HPRD) [PMID 15174051]; ADGRG2 (HPRD) [PMID 15174051]; ADRA1B (IntAct/HPRD) [PMID 15174051]; AGA (HPRD) [PMID 15174051]; AHSG (HPRD) [PMID 15174051]; ALB (IntAct/HPRD) [PMID 15174051]; ALDH2 (IntAct) [PMID 28514442]; ALDH3A1 (IntAct) [PMID 28514442]; AMPD3 (HPRD) [PMID 15174051]; AOAH (IntAct) [PMID 15174051]; AP1M1 (HPRD) [PMID 15174051]; AP4E1 (HPRD) [PMID 15174051]; APOA1 (IntAct/HPRD) [PMID 15174051]; APOA2 (HPRD) [PMID 15174051]; APOA4 (HPRD) [PMID 15174051]; APOC1 (IntAct/HPRD) [PMID 15174051]; APOC2 (HPRD) [PMID 15174051]; APOC3 (HPRD) [PMID 15174051]; APOE (HPRD) [PMID 15174051]; APOL1 (HPRD) [PMID 15174051]; ARMC2 (IntAct) [PMID 15174051]; ASCC1 (IntAct) [PMID 28514442]; ATM (HPRD) [PMID 15174051]; BAZ1B (HPRD) [PMID 15174051].
IGHG1 interacts with BBC3 (HPRD) [PMID 15174051]; BTRC (IntAct) [PMID 19615732]; C1QBP (IntAct) [PMID 28565870]; C3 (HPRD) [PMID 15174051]; CA8 (IntAct) [PMID 28514442]; CABLES1 (HPRD) [PMID 15174051]; CAMTA1 (HPRD) [PMID 15174051]; CD40LG (HPRD) [PMID 11525169]; CDC45 (HPRD) [PMID 15174051]; CDCP1 (HPRD) [PMID 15174051]; CDH12 (IntAct) [PMID 15174051]; CDK15 (IntAct) [PMID 28514442]; CEP44 (HPRD) [PMID 15174051]; CFB (HPRD) [PMID 15174051]; CFD (HPRD) [PMID 15174051]; CFH (HPRD) [PMID 15174051]; CFTR (IntAct) [PMID 29924966]; CHKB (HPRD) [PMID 15174051]; CLCA1 (IntAct) [PMID 20423149]; CLCA2 (HPRD) [PMID 15174051]; CLU (IntAct) [PMID 15174051]; CNOT1 (HPRD) [PMID 15174051]; CP (IntAct) [PMID 15174051]; CRB1 (HPRD) [PMID 15174051]; CROT (HPRD) [PMID 15174051].
IGHG1 interacts with CST3 (HPRD) [PMID 15174051]; CTR9 (IntAct/HPRD) [PMID 15174051]; CTSL (HPRD) [PMID 15174051]; CYP3A5 (IntAct) [PMID 28514442]; DCD (HPRD) [PMID 15174051]; DDX19B (IntAct) [PMID 28514442]; DDX31 (IntAct) [PMID 28514442]; DERL1 (HPRD) [PMID 15174051]; DGKG (HPRD) [PMID 15174051]; DICER1 (HPRD) [PMID 15174051]; DMD (HPRD) [PMID 15174051]; ELN (IntAct) [PMID 15174051]; F13B (IntAct) [PMID 31159152]; F2 (HPRD) [PMID 15174051]; F7 (HPRD) [PMID 15174051]; FASN (IntAct) [PMID 15174051]; FCGBP (IntAct) [PMID 20423149]; FCGR1A (IntAct) [PMID 25925696]; FCGR2B (IntAct) [PMID 11567028]; FCGR3A (HPRD) [PMID 15037082]; FCGR3B (BIND/HPRD) [PMID 10917521, 11297532]; FGA (IntAct/HPRD) [PMID 15174051]; FGFR1 (IntAct) [PMID 15174051]; FN1 (IntAct/HPRD) [PMID 15174051]; GABBR1 (HPRD) [PMID 15174051].
IGHG1 interacts with GARIN5B (HPRD) [PMID 15174051]; GCN1 (HPRD) [PMID 15174051]; GDPD1 (IntAct) [PMID 28514442]; GFAP (HPRD) [PMID 15174051]; GJC2 (HPRD) [PMID 15174051]; GRAP2 (HPRD) [PMID 15174051]; GSN (HPRD) [PMID 15174051]; H2BC9 (IntAct) [PMID 30021884]; HBA1 (IntAct) [PMID 15174051]; HBA2 (IntAct) [PMID 15174051]; HP (HPRD) [PMID 15174051]; HPX (HPRD) [PMID 15174051]; HSD17B10 (IntAct) [PMID 28514442]; ICAM4 (IntAct) [PMID 15174051]; IGDCC4 (HPRD) [PMID 15174051]; IGHA1 (IntAct) [PMID 20423149]; IGHM (HPRD) [PMID 15174051]; IGHV3-23 (IntAct) [PMID 15174051]; IGHV3-7 (IntAct) [PMID 15174051]; IGKC (IntAct/HPRD) [PMID 11183784, 12552112, 15174051]; IGLC1 (IntAct) [PMID 9530559, 15174051]; IGLL1 (IntAct) [PMID 15174051]; IGLV1-47 (IntAct) [PMID 15174051]; IGLV2-8 (IntAct) [PMID 8483943]; IKBKG (IntAct) [PMID 14743216].
IGHG1 interacts with IQCB1 (IntAct) [PMID 21565611]; ITGA2 (HPRD) [PMID 15174051]; ITGB5 (HPRD) [PMID 15174051]; ITIH1 (HPRD) [PMID 15174051]; JARID2 (HPRD) [PMID 15174051]; KCNMA1 (HPRD) [PMID 15174051]; KLK3 (IntAct/HPRD) [PMID 15174051]; KPNA4 (IntAct) [PMID 22810585]; KRT1 (IntAct/HPRD) [PMID 15174051]; KRT10 (IntAct/HPRD) [PMID 15174051]; KRT13 (HPRD) [PMID 15174051]; KRT14 (IntAct/HPRD) [PMID 15174051]; KRT16 (IntAct/HPRD) [PMID 15174051]; KRT5 (IntAct/HPRD) [PMID 15174051]; KRT6A (IntAct/HPRD) [PMID 15174051]; KRT6B (HPRD) [PMID 15174051]; KRT7 (IntAct) [PMID 15174051]; KRT72 (HPRD) [PMID 15174051]; KRT9 (IntAct/HPRD) [PMID 15174051]; LAT (HPRD) [PMID 15174051]; LDB3 (HPRD) [PMID 15174051]; LTBP4 (IntAct) [PMID 15174051]; METTL14 (IntAct) [PMID 29507755]; METTL3 (IntAct) [PMID 29507755]; MIA2 (HPRD) [PMID 15174051].
IGHG1 interacts with MKI67 (IntAct) [PMID 26949251]; MYL4 (HPRD) [PMID 15174051]; NCOA3 (HPRD) [PMID 15174051]; NLRC4 (HPRD) [PMID 15174051]; NPHS1 (HPRD) [PMID 15174051]; NUP214 (IntAct) [PMID 15174051]; OBSL1 (HPRD) [PMID 15174051]; OR2T6 (HPRD) [PMID 15174051]; OR3A2 (HPRD) [PMID 15174051]; OR5H6 (HPRD) [PMID 15174051]; OR8D2 (IntAct/HPRD) [PMID 15174051]; PALB2 (HPRD) [PMID 15174051]; PAPPA (IntAct/HPRD) [PMID 15174051]; PCDH1 (HPRD) [PMID 15174051]; PCED1B (HPRD) [PMID 15174051]; PCGF5 (IntAct) [PMID 27705803]; PDE4B (HPRD) [PMID 15174051]; PDE4DIP (IntAct) [PMID 28514442]; PDPK1 (IntAct) [PMID 15174051]; PDZRN4 (HPRD) [PMID 15174051]; PEG3 (HPRD) [PMID 15174051]; PF4V1 (HPRD) [PMID 15174051]; PIK3CA (IntAct) [PMID 34591612]; PLA2G4F (HPRD) [PMID 15174051]; PLAG1 (HPRD) [PMID 15174051].
IGHG1 interacts with PNMA2 (IntAct) [PMID 15174051]; POU6F2 (HPRD) [PMID 15174051]; PPBP (HPRD) [PMID 15174051]; PRG4 (HPRD) [PMID 15174051]; PRSS3 (HPRD) [PMID 15174051]; QTRT2 (IntAct/HPRD) [PMID 15174051]; RANBP2 (HPRD) [PMID 15174051]; RANBP3 (HPRD) [PMID 15174051]; RESF1 (HPRD) [PMID 15174051]; RET (IntAct) [PMID 35384245]; RFX7 (IntAct) [PMID 15174051]; RLF (HPRD) [PMID 15174051]; RTKN2 (IntAct) [PMID 15174051]; RUNX1 (HPRD) [PMID 15174051]; RYBP (IntAct) [PMID 34316702]; RYR1 (HPRD) [PMID 15174051]; RYR2 (HPRD) [PMID 15174051]; SAA4 (IntAct) [PMID 15174051]; SACS (HPRD) [PMID 15174051]; SCAF1 (IntAct/HPRD) [PMID 15174051]; SCN5A (HPRD) [PMID 15174051]; SEC61B (HPRD) [PMID 15174051]; SEMA6C (HPRD) [PMID 15174051]; SERPIND1 (IntAct/HPRD) [PMID 15174051]; SERPING1 (HPRD) [PMID 15174051].
IGHG1 interacts with SETDB2 (IntAct) [PMID 15174051]; SETX (HPRD) [PMID 15174051]; SGO2 (HPRD) [PMID 15174051]; SH3BP5 (HPRD) [PMID 15174051]; SLA2 (HPRD) [PMID 15174051]; SLC1A5 (HPRD) [PMID 15174051]; SLC25A13 (HPRD) [PMID 15174051]; SLC48A1 (IntAct) [PMID 15174051]; SLC6A9 (IntAct) [PMID 15174051]; SLC9A8 (HPRD) [PMID 15174051]; SNX27 (IntAct) [PMID 28514442]; SORBS3 (HPRD) [PMID 15174051]; SPAST (HPRD) [PMID 15174051]; SPATA31A7 (HPRD) [PMID 15174051]; ST13 (HPRD) [PMID 15174051]; SUSD3 (IntAct) [PMID 28514442]; SWAP70 (HPRD) [PMID 10681448]; TANK (IntAct) [PMID 30561431]; TBC1D22B (IntAct) [PMID 28514442]; TF (IntAct/HPRD) [PMID 15174051]; TFG (IntAct) [PMID 28514442]; TGM4 (IntAct) [PMID 15174051]; THRAP3 (HPRD) [PMID 15174051]; TIAM1 (HPRD) [PMID 15174051]; TLN2 (HPRD) [PMID 15174051].
IGHG1 interacts with TMEM115 (HPRD) [PMID 15174051]; TNS3 (IntAct) [PMID 15174051]; TRAF1 (IntAct) [PMID 14743216]; TRAF2 (IntAct) [PMID 30561431]; TRAPPC11 (HPRD) [PMID 15174051]; TSC22D1 (HPRD) [PMID 15174051]; TTN (IntAct/HPRD) [PMID 15174051]; TTPAL (HPRD) [PMID 15174051]; TTR (IntAct/HPRD) [PMID 15174051]; UGT1A10 (IntAct) [PMID 28514442]; UPF1 (HPRD) [PMID 15174051]; VCAM1 (IntAct) [PMID 22623428]; WTAP (IntAct) [PMID 29507755]; YWHAQ (IntAct) [PMID 28514442]; ZNF232 (HPRD) [PMID 15174051]; ZNF292 (HPRD) [PMID 15174051]; ZNF354C (IntAct) [PMID 28514442]; ZSCAN20 (IntAct) [PMID 28514442].
IGHG1 is in a complex with IGKC (IntAct) [PMID 11183784, 11498595, 14681455, 20176268]; IGLC1 (IntAct) [PMID 14681455, 20176268]; IGLC2 (IntAct) [PMID 14681455, 20176268, 22839360]; IGLC3 (IntAct) [PMID 9530559, 14681455, 20176268, 22839360]; IGLC6 (IntAct) [PMID 14681455, 20176268]; IGLC7 (IntAct) [PMID 14681455, 20176268].